establishment of animal organ orientation
Mus musculus, Gene Ontology annotations

The process that determines the orientation of an animal organ or tissue with reference to an axis.

Identifier: GO:0048561
Parent terms: is a establishment of anatomical structure orientation; part of animal organ morphogenesis
Aspect: biological process
Evidence codes: IEA electronic annotation; IMP mutant phenotype

Genes annotated directly (2):
- Wnt8a (WNT family member 8A): acts upstream of or within, IMP (occurs in primitive streak) PMID:16256739
- Irx4 (Iroquois homeobox 4): involved in, IEA
